# MENTAL HEALTH STUDY PARTICIPATION (COMPLETED SURVEY)

Organism: Homo sapiens
Source: Enrichr library GWAS Catalog 2025
Set type: genes mapped to variants associated with a trait
Resource: https://www.ebi.ac.uk/gwas

Genes (27):
- SUPT4H1 (SPT4 homolog, DSIF elongation factor subunit)
- CCDC171 (coiled-coil domain containing 171)
- IL12RB1 (interleukin 12 receptor subunit beta 1)
- SDCCAG8 (SHH signaling and ciliogenesis regulator SDCCAG8)
- NEGR1 (neuronal growth regulator 1)
- TTLL7 (tubulin tyrosine ligase like 7)
- SFMBT1 (Scm like with four mbt domains 1)
- PFKFB4 (6-phosphofructo-2-kinase/fructose-2,6-biphosphatase 4)
- APOE (apolipoprotein E)
- FPGT (fucose-1-phosphate guanylyltransferase)
- IFI30 (IFI30 lysosomal thiol reductase)
- UHRF1 (ubiquitin like with PHD and ring finger domains 1)
- MAST3 (microtubule associated serine/threonine kinase 3)
- TSNARE1 (t-SNARE domain containing 1)
- CEP170 (centrosomal protein 170)
- TENM2 (teneurin transmembrane protein 2)
- NTM (neurotrimin)
- APOC1 (apolipoprotein C1)
- TOMM40 (translocase of outer mitochondrial membrane 40)
- ELP4 (elongator acetyltransferase complex subunit 4)
- PIK3R2 (phosphoinositide-3-kinase regulatory subunit 2)
- JADE2 (jade family PHD finger 2)
- FPGT-TNNI3K (FPGT-TNNI3K readthrough)
- RBFOX1 (RNA binding fox-1 homolog 1)
- TNNI3K (TNNI3 interacting kinase)
- NECTIN2 (nectin cell adhesion molecule 2)
- TCF4 (transcription factor 4)
